# Abnormal size of the palpebral fissures

Organism: Homo sapiens
Source: Human Phenotype Ontology gene annotations
Further genes annotated only to more specific terms: 327

An abnormal size of the palpebral fissures for example unusually long or short palpebral fissures.

Genes with this phenotype in their diseases (1):
- RAC1 (Rac family small GTPase 1): Microcephaly-corpus callosum and cerebellar vermis hypoplasia-facial dysmorphism-intellectual disability syndrome (ORPHA:500159, occasional)

Identifier: HP:0200007
Synonyms: Abnormal size of the opening between the eyelids
Parent terms: is a Abnormality of the palpebral fissures
Child terms with annotated genes: Blepharophimosis (139); Long palpebral fissure (82); Short palpebral fissure (131); Narrow palpebral fissure (80)
